Organism: Homo sapiens
Source: DSigDB
Evidence: text mining of abstracts

Genes named with it (1):
- CALCA (calcitonin related polypeptide alpha): PMID 20164785, 20937606, 21054362, 21070229, 23695055

Compound: zolmitriptan
